# BENZO[E]PYRENE

Organism: Homo sapiens
Source: Probes & Drugs

Targets (4):
- ALDH1A1 (aldehyde dehydrogenase 1 family member A1): biochemical pActivity 4.9
- CYP1A2 (cytochrome P450 family 1 subfamily A member 2): cellular pActivity 7.0
- HPGD (15-hydroxyprostaglandin dehydrogenase): biochemical pActivity 5.0
- HSD17B10 (hydroxysteroid 17-beta dehydrogenase 10): biochemical pActivity 4.55
